CREB3L1 (cAMP responsive element binding protein 3 like 1)
Homo sapiens, ChEA3 tissue library, muscle

Content: genes co-expressed with the factor in samples of this tissue

Co-expressed genes (300):
EHD2, MARVELD1, PCOLCE, DAP, SLC1A5, NUMBL, SCAMP4, EFEMP2, G6PD, CD99, TMEM214, TNFRSF1A, CERCAM, LOXL1, CLIP3, ZYX, PRRX2, MXRA8, LRP10, PRAF2, GNAI2, SLC35C1, SLC10A3, MGAT1, LDOC1,
SLC39A13, COL6A2, RARG, SDF4, SHKBP1, MAPK7, GRN, PIP5K1C, BASP1, C11orf24, POFUT2, MAN2B1, LMF2, PLBD2, VASN, CHPF2, IDUA, COL6A1, TFE3, SYDE1, CNN2, SLC2A10, GNA12, HM13, SGSH,
RAB5C, SHISA5, GRINA, VAT1, TMEM184B, SLC6A9, NAGLU, CLSTN1, RRAS, RAB34, EPS8L2, CDC42EP2, BAX, TSPAN4, EVA1B, SLC35B2, TAGLN2, BET1L, RHBDF1, ABL1, P3H3, CYB5R3, TIMP2, MAN2B2, TPST1,
TM9SF1, TRPV4, TMEM256-PLSCR3, CD81, CHST14, B3GNT9, SH3PXD2B, TRIP6, IMPDH1, PGLS, MMP17, RNF24, ARHGDIA, CD151, SSH3, C17orf100, METRNL, SEC61A1, TBC1D10A, RABAC1, EMILIN1, CDR2L, ZDHHC8, NLGN2, LAMP1,
HPS1, UBE2Z, CTSA, LTBR, ARSA, SCARF2, CD248, KDELR1, MGAT4B, TTC7A, SLC38A10, HGSNAT, COL1A2, SNX33, PTK7, KDELR2, RRBP1, SLC75A1, MYD88, SORBS3, TMEM115, STX5, CDC42EP1, STXBP1, COL1A1,
RNF26, HDAC7, CYBC1, GBA1, SLC35A2, MBOAT7, EXT1, TRAF7, SMPD1, MTX1, CD276, RHOG, SCAMP2, TMEM54, CAPN5, MRC2, PLXNA3, GAS2L1, SH3GL1, NADK, MXD4, KCND1, PLOD3, CDC42EP5, CORO1B,
CNOT12, NPR2, FGFR1, MAPK3, MEIS3, THY1, PTMS, TPBG, MYDGF, RECK, TGFB1, ARPC1B, MPZL1, PI4K2A, TRADD, PIK3R2, RGS19, SELENOM, SLC35H1, SLC9A1, P3H1, PCDHGA12, TPD52L2, TIMP3, SLC29A3,
RNH1, NFATC4, DCTD, NRSN2, TGFB1I1, SEC24D, MUC1, PIANP, TRIM46, OSBPL5, GLIS2, SLC38A12, TBC1D20, SLC25A22, FNDC11, TSHZ3, TPP1, AMPD2, LRRC32, CALHM2, GLMP, SLC52A2, MOB3A, RUSF1, CBLN3,
PIGT, CLEC11A, BACE1, RNPEP, VKORC1, MMP2, ALG1, EML3, CRTAP, RAB13, SH3BGRL3, PEPD, JDP2, CANT1, GNL1, ATP8B2, FBLN2, MTHFD1L, SNAPC2, PHETA2, AP2A1, IKBKG, PCNX3, AC234582.1, EMP3,
C14orf132, GLT8D1, CPZ, LOX, SLC25A1, FOXF1, RBCK1, FAM174C, YIPF3, ANKRD53, TMED9, NAALADL1, FKBP10, GMPPA, CACNB3, DGKQ, ECM1, TCTN3, STAT6, NCSTN, TMEM248, TAX1BP3, ARHGEF19, AP3S1, RCN3,
NDST1, MOSPD3, GNB2, MRGPRF, RAB11FIP5, RIC8A, PLD2, MDGA1, PXDN, CHPF, SLC25A43, BMP1, WIZ, KLF16, MINK1, ARFGAP1, TBC1D2B, GPR137, ADGRA2, RPL28, ADM2, GORASP2, NEK6, PMM1, LAYN,
LRRC8A, RIN3, RAB32, ETHE1, PLXNB2, GPR176, SERPINH1, PRRT1, FBLN5, KLHL17, ATF5, P4HB, DGKA, GJD3, PLEKHO2, LRFN3, SCARA3, MTMR11, TMEM43, CDR2, PLPPR2, GPR108, PCDHGC3, CTTN, PCGF2
